RS4-11
Homo sapiens, Harmonizome dataset Sanger Dependency Map Cancer Cell Line Proteomics

cell line derived from B-Lymphoblastic Leukemia Tumour (Cell Model Passports, SIDM01086)

Link: https://cellmodelpassports.sanger.ac.uk/passports/SIDM01086
Set type: cell line
Association: gene-cell line associations by differential expression of genes across cell lines
Measurement: protein expression by mass spectrometry

Higher abundance (96):
ABI1, ADI1, ALPK3, ANAPC16, APOL4, ARHGEF12, ARID1B, BRCC3, BRD8, BRK1, C12orf57, CACNA1B, CBX3, CCDC117, CCNA2, CDH3, CDKN2AIP, CDKN2C, CHRAC1, CLEC11A, CNBP, CNPY3, COPD2, DDX55, ELF1,
ENY2, FAIM, FAM117B, FBXO22, FPGS, GSK3A, HCFC1, HDDC2, HMGB2, HSP90AA4P, HYPK, ITPR3, KAT8, KIAA1143, KIF11, KRT5, LAMB2, LAT2, LSM3, LSM8, MALSU1, MAX, MBNL1, MED15, MED9,
MYO18A, NCAPH, NFYC, NHSL3, NRBF2, NRF1, PI4KA, POLE3, POLE4, POLR2C, POLR2I, POU2F1, PRDX1, PTPN6, PURB, RABEP2, RIN1, RPP30, RUNX1, SERF2, SET, SH3BGRL3, SKIC3, SLBP, SMARCE1,
SNRPF, STK36, STMN1, TBC1D5, TCEA1, TEX11, TFB2M, TFDP1, TMEM263, TNPO2, TOP2B, TOX4, TSC22D4, TXLNG, UHRF1, UPF2, WASF2, WTAP, ZC3H13, ZHX2, ZNF101

Lower abundance (96):
GBP1, RAC1, CWC22, MRPS23, MRPS22, DARS2, NR1I3, CCSER2, MRPL54, PAPOLG, UQCRC1, PRKAB1, SATB1, GHDC, TACC1, PTCD1, PTGES2, RBM19, MTA3, COA3, LYRM4, ZSWIM8, TOM1L2, DPM1, MRPS27,
NLN, UTP14A, TAOK2, UQCRC2, MAPKAPK5, MRPS25, PRKAR2A, EXOSC1, LOC105377500, EXOC3, ELP3, ATPAF1, MRPL24, MMP27, EXOSC9, DBT, MRPS12, STX16, ACOT9, LIN7C, LRPPRC, POLE, SDHA, MRPS26, EMC2,
EXOSC10, KMT2B, FUNDC2, ATP6V0D1, UQCRQ, NEK7, MRPL14, KIFBP, RABL3, NUP205, TM9SF2, RALA, MRPS2, PTPRE, SCFD1, MRPS33, MRPL27, CHLSN, MTCH2, MTX2, IMP4, UQCC2, CLCC1, MRPS18A, PSMB5,
SNRNP40, YME1L1, DHCR7, CHP1, MRPL22, PRPF19, EXOSC5, SLC25A24, STX5, WDR3, MRPS5, MGME1, SFXN1, CRYBG3, PCSK6, FN3KRP, CTU2, MRPL17, NDUFS7, SEC11A, AEBP2
